# chr4 8460516 8504314

Organism: Arabidopsis thaliana
Source: miEAA, miRBase Cluster precursor

microRNAs (2):
ath-MIR780, ath-MIR4221
